Disease: mucinous cystadenocarcinoma
Species: Homo sapiens
Database: Rat Genome Database disease ontology annotations
Description: A cystadenocarcinoma that derives from epithelial cells originating in glandular tissue, with a capsulated structure and mucus-producing cells.
Identifier: DOID:3603
Synonyms: mucinous cystadenocarcinomas; pseudomucinous cystadenocarcinoma
Parent terms: is a cystadenocarcinoma
Evidence codes: IEP expression pattern

Genes annotated directly (2):
- LHCGR (luteinizing hormone/choriogonadotropin receptor): IEP PMID:11994539
- SGK1 (serum/glucocorticoid regulated kinase 1): IEP PMID:11994539
